Cell type: Tumor‐associated macrophage (TAM), Lung
Species: Homo sapiens
Database: CellMarker 2.0
Papers: Analyzing One Cell at a TIME: Analysis of Myeloid Cell Contributions in the Tumor Immune Microenvironment. Frontiers in immunology 2020 (PMID 32983100) | The Gene Signature of Activated M-CSF-Primed Human Monocyte-Derived Macrophages Is IL-10-Dependent. Journal of innate immunity 2021 (PMID 34670213)
Tissue: Lung
Condition: normal

Marker genes (6):
- MARCO (macrophage receptor with collagenous structure): review (PMID 32983100)
- CD163 (CD163 molecule): experiment (PMID 34670213); review (PMID 32983100)
- APOE (apolipoprotein E): review (PMID 32983100)
- SPI1 (Spi-1 proto-oncogene): experiment (PMID 34670213)
- HLA-DR: review (PMID 32983100)
- TREM2 (triggering receptor expressed on myeloid cells 2): review (PMID 32983100)
